Organism: Homo sapiens
Source: Harmonizome dataset CTD Gene-Disease Associations
Set type: disease
Association: gene-disease associations by manual literature curation
Measurement: association by literature curation

Genes (2130):
F2RL1, TAC1, HRH4, HRH1, ABCB11, TNF, ABCB1, CYP3A4, IL6, CASP3, BAX, BCL2, CXCL8, IL1B, CAT, SLC22A2, NOS2, IFNG, IL10, FOS, IL4, CCL2, MPO, NFKB1, MAPK1,
FAS, MAPK3, IL1A, CASP9, ICAM1, RELA, ABCC2, HMOX1, IL2, SOD2, NR3C1, AGT, TP53, PTGS2, CASP8, CYP2D6, AKT1, BCL2L1, TGFB1, VEGFA, VCAM1, MAPK8, SOD1, GSK3B, MAPK14,
STAT3, JUN, DDIT3, NFKBIA, ABCC3, NOS3, MMP2, PARP1, CYP1A1, CDKN1A, KCNH2, MYC, SERPINE1, CCND1, EGR1, E2F1, CYP1A2, GADD45A, CCL5, GSTP1, NR1I2, COL1A1, FASN, EDN1, ABCC4,
LHB, PTGS1, CTSL, CCL3, MMP9, CRP, TIMP1, UGT1A1, BIRC5, CASP7, CYP2C19, REN, APOE, CYP2C9, CLU, FASLG, ALB, ALDH1A1, EGFR, CXCL1, RB1, IGF1, SLC22A7, CYCS, H2AX,
IL5, APP, PCNA, PPARA, F3, CYP2B6, MCL1, CCNG1, CTNNB1, TNFRSF1A, CALCA, CFLAR, IL12B, SPP1, HSPA8, BDNF, ABCC1, CDKN1B, PLA2G4A, PCK1, VIM, PRL, SLC22A1, HSPD1, HSPA5,
PKLR, NPPB, ATF3, SLC22A5, TNFRSF10B, CYP1B1, CXCL10, CREB1, G6PD, BAK1, GPX1, CASP6, IGFBP3, IGFBP1, EPHX2, FN1, ABCG2, TNFSF10, IRS1, ABCB4, NQO1, PPARG, CYP2E1, COL3A1, ADCY7,
S100A9, TLR4, ME1, EIF4EBP1, EGF, NUPR1, NR1I3, ATP2A2, GSR, ABCA1, ITGA2, PPARGC1A, LCN2, ODC1, ATF4, BBC3, FSHB, GCLC, TAGLN, CYP3A5, PDLIM7, COL1A2, HSD17B4, CCNE1, CYP17A1,
PRKCD, BAD, SLC2A4, IL13, OPRM1, LBP, CCNA2, F2, NPPA, UNG, OPRK1, SREBF1, CDK2, IL12A, FOXO1, DUSP1, PENK, S100A8, MDM2, HMGCS1, APAF1, UCP1, GPT, CPT1A, UGT1A6,
C3, HPGD, CD14, NGF, TIMP2, UCP2, INSR, PRDX1, ACACB, POMC, RRM2, CCN1, PLAT, GDF15, BID, CCNB1, SLCO2B1, OAT, CAMK2A, ECI1, FDFT1, GFAP, VCAN, GSTA2, PDK4,
DRD2, TFRC, CEBPB, CRYAB, CSF2, HBEGF, MMP13, SELL, STAR, NFE2L2, HIF1A, ETFDH, CTSB, HMGB2, TMEM97, TIMP3, PRKCB, CDK4, HSPA1A, HSPB1, EPO, GPX2, INS, CYBA, ADRB1,
MKI67, CD44, RAC1, CHUK, ACE, CCN2, EIF2S1, AKT2, ACTA2, CD36, GPNMB, AIFM1, RHOB, ALAS2, NR2F2, BGLAP, SRXN1, STAT1, ANXA1, LEP, PGD, SLC22A8, S100A11, FGF2, HMGCR,
GCLM, GSTM1, MEP1B, ECH1, NPY, IL1RN, GPX3, AR, MAP2K6, BRCA1, JAK1, MAOA, NR0B2, PTGES, ALPL, PDGFA, MTOR, BIRC3, DHCR24, CKM, CASP2, LDLR, XBP1, CALR, PER1,
TH, ARG1, BNIP3, ANGPT2, GSTT1, S100A4, SP1, TNFSF11, GSTM3, SMAD2, HNF4A, STMN1, BTG1, ATM, MAP2K1, ITGB1, TNFRSF11B, SLC12A3, HSD11B2, PMAIP1, THBS1, MMP1, IGF1R, FABP4, CYBB,
ANXA4, TGFA, FGA, MSMO1, CTSD, CALB1, MAPK9, GAPDH, CYP11A1, SCD, IL18, SULT1A1, SQSTM1, CD83, HERPUD1, TLR2, ACADM, EIF2AK3, MAP2K2, HSP90AA1, RAD17, GH1, TAT, C1S, PDIA6,
CXCL2, CP, FMO1, TXNRD1, ITGB2, HMGB1, CDC25A, PLG, TEK, CCND3, PLAU, ALAS1, ACOX1, FOSB, ST13, COL7A1, GATA3, BMP4, MUC1, CYP2C8, MT1A, AVP, IL1R1, RAF1, CMBL,
ERBB4, ADIPOQ, GUSB, KDR, SLC22A3, CX3CL1, LOX, PHLDA2, MAP3K8, ATF5, MAPK4, OTC, ALDH3A1, NR3C2, G6PC1, MIF, VASP, MCM5, ACTN1, SERINC3, IKBKB, CES2, CYP3A7, CXCR4, DNAJA1,
MYH7, RPS6, GLDC, SRGN, LPL, CDH1, ETS2, MYH6, TBX21, CEBPD, DPYSL2, PDGFB, CYP26A1, TGFBR2, CCNG2, POR, BTG2, CHEK1, SDC1, OPRD1, MAFF, HSPH1, DCXR, NRAP, RGS2,
ID2, PPP3CA, GLUL, PRKCE, MAOB, HDAC1, NTRK2, PDE4B, CSRP3, PRC1, DHRS3, GAD1, CYP19A1, COL18A1, RHOA, IFITM1, MMP3, TOP2A, PTEN, FCGR2B, ATF2, CDC6, AKR1C3, KNG1, SLC6A18,
RPS6KB1, FOSL1, UBC, NOX4, CITED2, DNAJB9, UGT1A8, APOB, CYP7A1, CPT2, EIF2A, GAST, CCR5, GJA1, FABP1, HNRNPAB, UBE2C, SLC10A1, HPCA, SLC6A20, FBP1, XDH, TXN, S100A10, ASS1,
FZD5, CD86, CASP1, NPVF, CRH, HSPE1, FADS1, ANGPTL4, HRAS, KRT8, TFDP1, PLA2G2A, RXRG, ADAMTS1, MBP, DFFA, SERPING1, F2R, SLC2A3, XIAP, CYP8B1, ACAA2, TMPO, NOS1, PLTP,
ANGPT1, CEBPA, HMGCS2, EDNRB, INSIG1, ALOX5, GEM, TGFB2, PPP1R1B, GAMT, STAT6, DUSP10, IL3, VDR, BBOX1, SULT2A1, SOCS3, CLDN1, NAP1L1, DBH, EGR2, GSTO1, RELN, MAP2K3, KLF6,
CDC42, CDK1, TFAP2A, ASL, CAPRIN1, PRNP, COL6A1, PPP1R12A, PRKCA, LTF, DNASE1, PPP2R5C, ELAC2, CCND2, XRCC5, EIF5A, COL6A3, DPP4, JUND, HSPB6, ERBB2, LGALS3, CDK6, NPC1L1, HGF,
MAPT, GTF2H3, FADD, PLCXD1, HSD11B1, PLA1A, TRH, LZTFL1, TNFRSF10A, CXCL5, RUNX2, CAV1, CCT3, SUCLG1, SCARB1, HSF1, GHR, BCL6B, DNAJC3, RRAS2, LSP1, ENC1, DDIT4, APOA1, TGIF1,
AHR, FADS2, ETHE1, NBN, GPAT3, HNRNPH1, RAMP2, GRB7, PDPK1, SLC27A2, MCM7, FGB, RARA, KRT18, ADM, CREM, ALOX5AP, CUBN, FOLR1, ISYNA1, SLCO2A1, LOXL1, TP53INP1, BGN, EPHX1,
IL2RA, GNAT1, TSC22D3, NDUFS8, SFPQ, PHYH, EPOR, ATP6V1A, ACHE, EIF4A1, HSPA4, ACACA, FBN1, G6PC3, TEX261, SESN1, CD74, BCL2L11, ASNS, ACSL1, NRP1, MCM2, NAMPT, RYR2, SELENOM,
UGT2B17, DNMT1, GPAM, SDC4, PTGIS, BACH1, POLE4, GGT1, TXNIP, GAL, DES, CCL11, ZFP36, CCNB2, PLK4, ELF3, CDKN1C, TSC22D1, TRAF5, NR2F1, PCK2, AMFR, SDAD1, PPP1R15A, OXT,
PRLR, CHEK2, NTF3, KLF5, ADRB2, SERPINA3, PRKAA2, IRAK1, PAICS, SRM, SLC16A1, PAK2, CAPN2, PGR, DRD1, CASP12, ABCB5, SHH, WIPI1, HAL, SLC22A6, EP300, FOSL2, SELE, FOXO3,
AREG, NCF1, DKK1, ADH4, GNAI2, PTPRC, CD151, SLC16A7, SGK1, NR1D1, ACO1, IL17A, COL4A1, SOCS2, PRDX2, MAPKAPK2, ACADL, LCK, CSNK2A1, TRNP1, CALM1, IGFBP5, SPARC, IL23A, HTRA1,
GRN, FGFR3, NUSAP1, HADH, TRIB3, RNASEH2A, DMAC2L, PDCD5, PCOLCE, MARCKS, CSF1, KRT17, CGA, KRAS, PPARD, SELP, BAG3, CD38, PDYN, CDKN2C, MXD1, S1PR1, VGF, SLC13A2, RORC,
MMUT, TRPV6, CCL20, NR5A2, HMOX2, MYBL2, PLD1, TRAF4, CDKN2D, HSDL2, ACO2, FABP5, ATP7A, RPL6, AGPAT4, TF, SERPINB9, GARS1, PCTP, MAPK13, EIF3A, FSCN1, TNFAIP3, COL8A1, GZMA,
RUNX3, PF4, IKBKG, SERPINB2, VLDLR, HLA-F, CYP26C1, ADIPOR2, HSPB3, DGAT1, CEACAM1, ACSS2, COL6A2, CLDN7, CDKN3, ANXA3, UGT2B7, FHL1, ANPEP, KLF9, ATP1A1, TGFB3, OGA, MAP3K7, POU2F1,
IGFBP2, PLK2, AGTRAP, ACAT1, SNAPC5, LYPD6, CYP24A1, EHHADH, ARHGDIB, CXCL12, CXCR2, SLCO1B1, NDRG2, ALDH2, ENPP2, UGT1A10, ANXA5, ZEB1, RORA, MEF2C, SLC2A5, KLF4, SLC1A2, ELOVL6, PGM1,
TOP2B, CAD, G0S2, APOA4, ITGA5, MTHFD2, ETS1, NES, TGM2, LAMB1, PC, CHI3L1, ARL6IP5, HSPB9, ACVR1B, STAC3, ALDOA, TYK2, BIRC2, PROS1, STAT5A, CYP4A11, MUCL1, CLUL1, SHMT1,
RBP4, PALLD, STAT2, IER3, ITPR1, ESR1, TYMS, WIF1, RETREG1, VASN, MAD2L1, DBI, LGALS1, EIF5, GATA4, PRKACB, ITGAM, LAMC1, HPSE, SLC75A1, OSBPL7, ACP6, FDPS, SST, ERRFI1,
UGT1A9, UBE3A, LRPAP1, AURKA, SPON2, COL15A1, IRF9, GSS, LY6E, CTSS, NFKB2, TKT, LITAF, HDC, GPX4, RXRA, IHH, SMC4, TDO2, CAMK4, CYP2S1, EPCAM, PTGDS, DGAT2, CBR1,
SIRT1, CCL4, HLA-A, FXR2, PIK3C2A, FER, FXYD1, HMGN1, TDRD7, CLTRN, GDF11, BCKDHA, CNTN1, DIPK1C, PROSER3, RELB, DNAJB1, PDIA4, INHBA, DYNLL1, CHKA, CDH11, OLFML3, ASPH, MMP14,
FGFR1, CFB, MAP2, HSP90B1, NFATC4, ANK1, RAD50, PECAM1, AQP3, GNAS, FKBP5, IL15RA, ELMOD3, RAB43, BTG3, GRB10, LGALS3BP, MMP7, CTH, CPN1, CTBP2, CDC14B, HEXA, KLF13, TRIM63,
TUBA1A, UGDH, HSD17B2, CD9, ADRB3, TBXAS1, TTLL10, ZFAND5, CEP20, RTCB, IGFBP4, CD68, ALDOC, SERPINB1, GTPBP2, BMI1, SRPX2, SLC2A2, PSMB3, FAT1, TRADD, GUCY1B1, DEPP1, NOLC1, FBLN1,
ABCG1, SLC20A1, GAS6, SLC2A1, SLC3A2, IRF1, PLAUR, GATA2, ELOVL5, POLD4, GALM, TRAF3, GJA4, BZW1, RARB, IRS2, MCAM, RPS6KA3, HNF1A, JUNB, CFTR, AP1S1, NTSR1, SESN2, S100A1,
NUDT4, ARHGEF3, INHBE, SAT1, CDT1, PTGER2, ACTB, PHGDH, PER2, SLC30A1, GJB1, SERPINH1, PON1, B4GALT1, TANK, AGPAT3, PPRC1, SARDH, H1-10, PSMA6, PSAP, ACADVL, SLC39A8, C1QA, HTR2C,
PDGFRB, COL2A1, MCM4, ERN1, DNAJC15, KLF1, ARHGAP45, RCOR1, SAT2, HSPA9, PSAT1, PAPSS2, PLA2G12A, UBE2D2, CCNH, CDC7, DCN, DNAJB4, GAP43, PTMA, CD47, CEBPZ, TRPM6, TTL, AIF1L,
BICD2, L3MBTL3, COMMD3, FST, LDHA, C1QBP, RSPRY1, LTBR, RRAS, PPM1A, BCL3, HBP1, RFC3, SERPINE2, NUCLEOLIN, RUNX1, IFNGR1, CDC25C, BUB1B, PIK3CA, PKM, RAD51, CA2, MGLL, ALDH3A2,
AK4, GLUD1, MAP4, KCNK1, ATP5F1E, EI24, ATP2A1, DPYSL3, PSIP1, RHOQ, GLS2, ARHGEF7, PNPLA3, EFNB1, DENND2B, PHF1, ULK2, GNG4, RRP1B, SNRNP25, KIF20A, SMAD3, GPD2, ECHS1, FGF9,
AKR1C1, LIFR, EEF2KMT, PLK1, TNC, SERPINA1, ITGAL, PPAT, IMPDH2, NFE2L1, MEOX2, NFIB, CYP27A1, CDC25B, THRSP, UGT1A3, ARNT, KCNK15, PDE6A, PLCD4, HCLS1, CSTF2, GDE1, SOX13, EMP2,
KCNE1, TCF7L2, CCS, AGTR2, S100A6, PYGL, LEF1, DECR1, RIPK2, HNRNPU, IFI44, TM7SF2, BMP1, CD4, SYK, GDF10, HSD3B2, SLC6A4, CKB, FTH1, NCKAP1, SH3BGRL3, NPHP4, CAPN6, LAMC2,
LPIN1, LIF, AKR7A3, NCOA1, BECN1, BHLHE40, GSN, DSC2, TAFA5, ACSF3, TTLL11, RNF183, MYL10, ORM1, HBB, C1QB, F7, PLIN2, DUSP4, CLPX, EZH1, EIF1AX, CLEC11A, PPP2R5A, LAT,
GLIPR1, MKNK2, PDHB, POU5F1, CRIP1, CORO1A, AKAP12, NDUFS1, SPSB1, TBX3, RPL23, MGP, SLC31A1, ZWINT, BRAF, CD40LG, ACTA1, CCNI2, SLX1A, ZFAND6, SARAF, NR1H3, SMPD1, HLA-B, DCT,
CDCA7, NPY1R, HPN, NAB2, ACSL6, HAO2, PRKCSH, ATOSA, SMYD3, TOMM70, EPC1, MGST1, SPTBN1, RBL2, TMEM125, AFP, STAT5B, INHA, SHMT2, GABRG2, KAT2B, HIGD1A, MCM6, COL4A2, CDK5,
GINS1, PIR, KLF2, KPNA2, ALDH6A1, PRDX3, KITLG, ISG15, THRA, RPL9, UQCR11, CD37, TIFA, SLC38A2, RETN, MYCN, ACP5, GBP2, AZIN1, EMP3, MRAS, GRB14, RBPMS, HSPA1B, HSP90AB1,
GOT1, CCNF, MSH6, RGS3, SLC23A2, TMEM108, NAP1L4, RAC2, WWC3, EIF4G1, BSG, KPNB1, CELF2, PGRMC1, RHNO1, PRELID3B, RGS8, IGSF1, PURA, RASSF2, TSPAN4, GRIN2B, VWF, NEDD9, HMMR,
PROC, NDRG1, NRG1, HMBS, BDH1, EIF4A2, SORL1, F8, BLM, TUBB, CNR1, FLT1, THNSL2, NPHS2, PIP4K2A, CSF3R, RASGRF1, TLDC2, PCCB, SNCA, FBXO32, KIF2C, WEE1, LIPC, PRKACA,
RAMP1, GFRA1, ENPP1, PIGA, ECEL1, ADCK2, BTBD3, FCF1, EPN3, NUDT21, LMTK1, TSTD1, SMAD7, SLC19A1, PFKFB3, NME1, TTR, PSMB2, TMSB4X, ACOX2, RRM2B, SCG2, LAMA3, RAB31, NMI,
GMDS, MMP16, TPM1, CRIM1, BNIP2, ENO1, ARC, CFI, NFKBIB, PPIF, H3-3B, SPHK1, STC2, TNFAIP8, PSMC2, IER5, PRMT1, HRH2, SMC2, TOP1, FMO2, SQLE, DHFR, LPCAT3, ARHGAP26,
TRIM28, SDHC, EVL, HAT1, AP3S2, CRLF3, DIS3, B3GALNT2, RPL36A, MGMT, GLO1, IGFALS, PLSCR1, LEPR, POLD1, TUBA4A, TJP1, CCL7, CD55, TPM3, ATF6, GJB2, PLCG1, ABCC5, ERBB3,
CBS, MAP1B, MRPS18B, PELO, MAN2B1, TRAF2, FARSB, CAPG, RHO, SLC28A2, ADK, USP2, TTI1, ECPAS, CPLANE2, SLC60A2, PDILT, SKP2, SERPINC1, IL33R, PSMA1, TOB1, RBBP4, GRB2, RTCA,
MIR150, CDC42SE2, SENP7, RNF152, PKNOX2, PYROXD2, SYT13, DDX6, CD81, TFR2, PLPP2, CHRNE, TGOLN2, PTPRN, RHOBTB3, DPP3, PIK3R1, GSTT2, IL1R2, ST6GAL1, AOC1, NINJ1, TFF3, MAP7, PXMP2,
ARHGEF2, ARL4C, PPP1R2, H2BC5, PPP1R1A, HES5, COLEC12, HIBCH, TUFM, PSMB8, ITGB5, TBXA2R, SDF2L1, PAWR, XPC, COL5A2, KYNU, TCP1, POLA1, EEF1A1, HP, IL6ST, AGTR1, ADPGK, NIFK,
VDAC1, NCOA3, CRABP2, UBE2I, MX1, FABP2, NRAS, NUCB2, CSK, MTR, CYP2J2, ADCY6, PPP1R14A, CD34, IFI6, IRF8, TPP2, GRIN1, GABRA1, CD40, HERC5, CACFD1, GTSF1, PDCD4, PRKAA1,
NPM1, PSMB9, CPE, CIDEA, ABCD3, OSMR, PABIR2, ISLR, ZNF217, LCP2, CSNK2B, INA, TUBB1, MACF1, KRT23, AACS, HINT1, CAPN10, SIN3A, HEBP2, CNOT7, HPS1, CKS1B, ADAM17, ASAH1,
SERPINF1, POSTN, ATR, ADD3, ITGB3, MET, KRT19, CA3, TFPI2, MVP, SLC25A4, PDPN, KIF1A, DBT, FGF8, FLOT1, MYL1, MAG, C2, ARAF, RAB30, ANXA2, PTK2, TPI1, VAV1,
SLC22A4, ZFP36L1, APEX1, NOL3, ID3, PPP2CA, OGFR, TRIP6, NRDC, VPS41, ACOT1, TMEM116, CYP4F3, BTBD2, FGG, CYP7B1, ABCG5, DDC, FKBP1B, KCTD12, RARRES2, TPMT, ARHGAP18, LAMA2, PHIP,
DBNDD1, SYTL1, TFPI, COL11A1, BMP6, AHNAK, DUSP6, IL24, HSPA1L, GABRB3, ERP29, SMAD4, PNPLA2, FUBP1, ILF3, ACBD3, SPTLC2, ACTR3, PZP, SON, OSBPL10, GTPBP1, ATP8B2, GBA1, TRAFD1,
PRR16, NR4A1, LYN, LRP1, SREBF2, RTN4, KEAP1, SOCS1, RASD1, GSTA5, EHMT2, CD52, TFAP2C, APOM, C1R, GABRA4, SPRY4, FGL1, DTYMK, NOP56, GNG11, MTHFD1L, SLC6A3, ID1, PPM1B,
ABAT, ENO3, KCNMA1, PHLDA3, MMP10, RCAN1, MT2A, NEFH, TSHB, HLA-G, CD27, BLOC1S6, ZP3, API5, CHDH, C4A, RAB1A, RBM17, COL10A1, SOCS6, PXK, NT5C2, ESR2, DDX5, EIF2S2,
OXCT1, CGREF1, CCR2, CCR3, PPP1CB, YWHAE, DKK3, GRINA, NOG, CSF2RB, ATP5F1D, NR2E1, GPD1, HACL1, DBP, CCT6A, FABP7, TMEM243, UGP2, GFRA2, SLCO3A1, CCR1, ABCC12, TYROBP, ZNF22,
IFIT3, ATP2B1, CREG1, UBE2L6, SVIL, DPYSL4, NME4, HPCAL1, KLF15, TACSTD2, NFATC3, TTC23, LRPPRC, HLA-DRA, ORC4, MRPS12, DVL2, LAD1, SUMF1, CHD1, RAB24, SLCO4C1, DENND5A, PRMT7, PHKA2,
LYPLAL1, ITGAV, EGR3, VNN1, OLR1, CIRBP, SDC2, ALCAM, NAT1, PDGFRA, PPBP, GART, HDAC3, HDAC4, SKAP2, RIOK3, CTTN, BMF, FNBP1, ARG2, LSS, AQP4, VCL, SLC1A5, SRC,
CTSG, PLCL1, RGS16, KRT80, MXRA7, NPTN, FBXO34, UGT3A1, POLR1H, STRIP2, QKI, ELMO1, VIPAS39, EXO5, PTPRU, RHOBTB2, TMEM231, SPRR2D, TGIF2, RASA1, SLC10A2, UNC5B, GSDME, SERPINA6, BIN1,
HNRNPDL, TAP1, PLA2G7, RACGAP1, CLDN4, PECR, LRAT, PPIB, ABHD4, NET1, CBL, SULT1A3, MEF2A, SOX11, ZEB2, ST3GAL1, ST3GAL5, GPRC5A, ARPC1B, SERBP1, NOTCH1, NFKBIZ, NREP, CSTB, ASPM,
E2F8, PCBP4, NUS1, LONP1, CCDC86, CPSF6, TRIP12, KIFAP3, EFNB3, ITM2A, SH3YL1, RCL1, PHLDA1, ITGA6, CACNA2D1, AOX1, SLC15A1, RIPK1, GCHFR, HSD17B12, MAP4K4, CDK7, CASP10, SLC25A5, TNFRSF12A,
CYB5A, CFD, HTR1B, ACBD7, BMP7, ACAT2, HEXB, PON2, ADA, CTU2, LTA, FKBP4, ZIC5, FANCL, BASP1, REST, MTFR1, CUX2, COPB2, NELFE, CSNK2A2, CDK14, H2BC21, EIF1, RALGAPA1,
PSMC3, CDA, LAPTM5, ELAVL1, PEX3, LAP3, LAMTOR2, APLP2, GM2A, TK1, CCNE2, RGS4, PBK, KLK3, DNAJA2, HNMT, RFC5, AGR2, SLIT2, FBN2, ETV5, DBN1, DLAT, ENPEP, DAP,
PRKDC, TCF4, ACTG1, SOX4, CST3, SLC1A3, RAB6A, GNG2, ITPK1, ASGR2, GTPBP4, ACIN1, ERMP1, CD46, OXR1, PI4K2B, HNF1B, TRIM25, APLP1, FBLIM1, RALGPS2, CREB3L3, JADE1, PYCARD, PSEN1,
TUBB3, EFNA1, SLCO1B3, TRIM2, YWHAQ, KRT7, PCDH7, MAP3K6, BMPR2, RPS27L, TRMT44, COPS8, GEMIN8, PMEL, EGFL6, MDP1, H2BC12L, UGCG, ABCC6, GABRB2, BOK, PSMA5, COL12A1, ASPA, NME2,
RETSAT, ILK, PPM1D, ACTN2, SMARCC1, PLLP, TMBIM1, PTRH1, CMTM6, EPX, SPON1, SUV39H1, PTPRA, SLC25A10, RPN1, CD2AP, MFAP2, NKX2-1, LMNB1, TFAM, GRIA1, TIPARP, THRB, COX5A, RAN,
EMP1, NGFR, LCP1, BNIP3L, CD8A, MAP3K1, FANCD2, GBE1, PTPRD, SLC1A1, TES, FBL, SLC27A3, SNTG2, PATJ, SEPTIN4, KCND3, FMOD, ART3, ABI1, KLK6, FJX1, CHTF18, ECI2, SELENBP1,
SOX9, FYN, PDK2, IVL, GOT2, TPT1, XYLT1, RPS6KA4, TIGD2, NOC2L, POLR2B, DESI1, CREBBP, MME, VEGFC, CCK, EIF4E, NPHS1, FOXA1, RFC4, PEX11A, IVNS1ABP, ADRA2A, ANAPC1, PPAN,
HOXA5, PPP1R14B, AQP5, SLC14A2, TCEA3, GGPS1, MACROH2A1, PDCD2, LGALS9, MATK, CPT1B, ROBO1, SMARCA5, ACP1, KCNAB1, MORF4L2, CDS1, MSH3, FH, AHCYL1, GIPC1, CNDP2, ABL1, PLPP3, YWHAB,
DNAJB6, CALD1, ADCYAP1, RPS6KA1, KIF20B, CSRP2, SORT1, E2F2, IFIT2, EZR, HAVCR1, AKR1A1, ABCD2, TGFBI, ITGB7, POLE3, WNT5B, SLC44A1, PEMT, ADAMTS4, GJA5, DNAJC9, MLLT3, RPS14, SSBP1,
PDE1A, USP3, ENTPD3, PDGFRL, MED4, TENM3, DEGS1, SNRPB, NEUROG1, RPE, MED6, PHF5A, KRT75, RNF7, PLEKHG1, DTX3, IGDCC3, XPO6, ORC5, XRCC3, CTSH, IGFBP7, CCL22, PPL, ANKRD1,
TNFAIP2, RPS19, MDK, CKS2, LDHB, UGT1A7, ZNF616, ITGA4, TGFBR1, MTUS1, NQO2, NTRK1, GTF2H5, PTPN22, CRKL, ITM2B, ZFPM1, TRA2B, EIF2B4, SRI, PALM2AKAP2, CHRNA4, NCOA2, IDH1, GTSE1,
FOXP1, MT1G, SLC16A6, AKR1D1, NOP58, GALNT16, ALG3, TMEM68, MPV17L, SOWAHA, MTHFSD, SS18L2, SLIT1, UGGT1, ADCK5, IL11RA, MRPS33, FASTKD5, TMPRSS4, TSN, TLX2, AOPEP, THUMPD1, S100B, ADCY9,
LHX2, VAV2, KIF3A, REV3L, FGF12, SERPINF2, NDUFS5, ADD1, FLRT2, HTR1A, KHK, IRX3, MAP3K4, EPS8L2, TENT5C, GPATCH4, CLDN11, HAO1, FKBP1A, GABBR1, AHCY, LMCD1, CPS1, PDK1, MYD88,
MSH2, MT3, HTR2A, CDC20, SLC7A5, SLC5A5, BRCA2, NOX1, ROCK1, SFRP2, ERCC4, WARS1, SNAI2, HADHB, ALDH7A1, HTR1D, CDK2AP2, LRP4, HDGF, CBX7, AMIGO2, MATN2, EFEMP2, UROD, ACAD9,
POLR1B, EHD1, SCG5, ENAH, E2F5, LACTB2, SH3BP5, ABHD14B, LY6D, GSTA1, CHST6, POLR3D, GABRB1, NUFIP1, GLB1L, NAALAD2, CBLN1, HTR3A, CRCP, KRT5, USP39, PSMA2, PSMA4, DHX33, CYP27B1,
RTN2, FOXA2, MAZ, MAL, CSTF2T

Set: Pruritus
Pruritus is an itch or a sensation that makes a person want to scratch. This term refers to an abnormally increased disposition to experience pruritus. (Human Phenotype Ontology, HP_0000989)
Link: http://ctdbase.org/detail.go?type=disease&acc=MESH:D011537
